Relations of Homo sapiens AKR1E2 in MSigDB transcription factor motif sets, through Pathway Commons

AKR1E2 has its expression controlled by FOXO4; SRY.